# rectal epithelial cell(WBbt:0008182)

Organism: Caenorhabditis elegans
Source: WormEnrichr library Anatomic Associations WormBase 2018
Set type: genes associated with an anatomical structure

Genes (66):
aak-2, atf-7, bus-1, bus-18, cdh-10, cdh-3, crml-1, cye-1, daf-6, dmd-3, dpy-23, eat-5, egg-6, egl-20, egl-26, egl-27, egl-5, exp-1, fntb-1, glb-10, gsr-1, hlh-30, hst-3.1, inx-11, inx-19,
inx-5, jmjd-3.1, let-4, let-653, lin-17, lin-29, lin-3, lin-44, lin-48, lnkn-1, ltd-1, mab-23, mab-9, mig-5, mom-2, mpk-1, mtm-9, nas-37, ncr-1, nhr-67, nurf-1, pak-1, pal-1, pan-1, peb-1,
pha-4, pnc-1, ref-2, selt-1.1, sem-4, set-2, shn-1, snx-3, sox-2, sox-3, sptf-1, sta-2, T10B11.6, tat-3, trxr-1, wdr-5.1
